sensory trigeminal nucleus
Danio rerio, Alliance of Genome Resources curated wild-type expression

Identifier: ZFA:0000433
Synonyms: sensory trigeminal nuclei
Parent terms: is a hindbrain nucleus; part of medulla oblongata
Child terms with annotated genes: isthmic primary nucleus (3); nucleus of the descending root (4); mesencephalic nucleus of trigeminal nerve (4); secondary gustatory nucleus trigeminal nucleus (4)
Aspect: zebrafish anatomy

Genes expressed here (2):
- pcdh19 (protocadherin 19): (Adult, RNA in situ) PMID:25612302
- pcdh17 (protocadherin 17): (Adult, RNA in situ) PMID:25612302

Further genes annotated to more specific terms (10):
adcyap1a, drgx, mir34a, dre-mir-221, kiss1ra, isl1a, mir219.1, pou4f1, cdh6, tlx3a
